Phenotype: Tremor (part 1 of 2)
Species: Homo sapiens
Database: Human Phenotype Ontology gene annotations
Description: An unintentional, oscillating to-and-fro muscle movement about a joint axis.
Identifier: HP:0001337
Synonyms: Tremors
Parent terms: is a Involuntary movements
Child terms with annotated genes: Resting tremor (65); Action tremor (236); Tremor by anatomical site (121)

Genes with this phenotype in their diseases (495):
- PCBD1: pterin-4 alpha-carbinolamine dehydratase 1 deficiency (OMIM:264070); Pterin-4 alpha-carbinolamine dehydratase deficiency (ORPHA:1578, occasional)
- WDR45: Beta-propeller protein-associated neurodegeneration (ORPHA:329284, frequent); neurodegeneration with brain iron accumulation 5 (OMIM:300894, 1/5)
- SDHD: Hereditary pheochromocytoma-paraganglioma (ORPHA:29072, occasional); Sporadic pheochromocytoma/secreting paraganglioma (ORPHA:276621, occasional)
- LRRK2: Young-onset Parkinson disease (ORPHA:2828, frequent)
- AIFM1: X-linked Charcot-Marie-Tooth disease type 4 (ORPHA:101078, occasional); Leukoencephalopathy-spondyloepimetaphyseal dysplasia syndrome (ORPHA:83629, frequent)
- DPM1: congenital disorder of glycosylation type 1E (OMIM:608799)
- TBL2: Williams syndrome (ORPHA:904, very frequent)
- HYLS1: Isolated Joubert syndrome (ORPHA:475, occasional)
- ASL: Argininosuccinic aciduria (ORPHA:23, occasional)
- TNPO2: intellectual developmental disorder with hypotonia, impaired speech, and dysmorphic facies (OMIM:619556)
- ACTA1: Severe congenital nemaline myopathy (ORPHA:171430, occasional)
- TSFM: fatal mitochondrial disease due to combined oxidative phosphorylation defect type 3 (OMIM:610505)
- PRKAR1B: Marbach-Schaaf neurodevelopmental syndrome (OMIM:619680, 1/6)
- CLTRN: Hartnup disease (ORPHA:2116, frequent)
- CNKSR2: Non-specific early-onset epileptic encephalopathy (ORPHA:442835, occasional)
- TMEM270: Williams syndrome (ORPHA:904, very frequent)
- MT-TT: late-onset Parkinson disease (OMIM:168600)
- ATXN2: late-onset Parkinson disease (OMIM:168600)
- RLIM: intellectual disability, X-linked 61 (OMIM:300978)
- ERCC8: Cockayne syndrome type 1 (ORPHA:90321, frequent); Cockayne syndrome type 1 (OMIM:216400)
- PIGQ (phosphatidylinositol glycan anchor biosynthesis class Q): Early infantile developmental and epileptic encephalopathy (ORPHA:1934, occasional)
- B9D1: Isolated Joubert syndrome (ORPHA:475, occasional)
- PITRM1: spinocerebellar ataxia, autosomal recessive 30 (OMIM:619405, 1/4)
- KCNA1: Early infantile developmental and epileptic encephalopathy (ORPHA:1934, occasional); episodic ataxia type 1 (OMIM:160120)
- TOGARAM1: Isolated Joubert syndrome (ORPHA:475, occasional)
- CAPRIN1: neurodegeneration, childhood-onset, with cerebellar ataxia and cognitive decline (OMIM:620636, 1/2)
- SLC6A3: classic dopamine transporter deficiency syndrome (OMIM:613135, 8/11)
- ATXN3: late-onset Parkinson disease (OMIM:168600)
- MFN2 (mitofusin 2): Charcot-Marie-Tooth disease type 2A2 (OMIM:609260, occasional)
- PNP: purine nucleoside phosphorylase deficiency (OMIM:613179)
- DEPDC5: Non-specific early-onset epileptic encephalopathy (ORPHA:442835, occasional)
- SLC25A11: Hereditary pheochromocytoma-paraganglioma (ORPHA:29072, occasional)
- KCNH5: Non-specific early-onset epileptic encephalopathy (ORPHA:442835, occasional)
- BRAT1: neurodevelopmental disorder with cerebellar atrophy and with or without seizures (OMIM:618056)
- SPRY4: Kallmann syndrome (ORPHA:478, occasional)
- SDHA: Hereditary pheochromocytoma-paraganglioma (ORPHA:29072, occasional)
- FLRT3: Kallmann syndrome (ORPHA:478, occasional)
- ARL3: Isolated Joubert syndrome (ORPHA:475, occasional)
- MYORG: Bilateral striopallidodentate calcinosis (ORPHA:1980, frequent); basal ganglia calcification, idiopathic, 1 (OMIM:213600)
- TRIO: intellectual developmental disorder, autosomal dominant 44, with microcephaly (OMIM:617061, 1/4); Micrognathia-recurrent infections-behavioral abnormalities-mild intellectual disability syndrome (ORPHA:476126, occasional)
- KIF1C: Autosomal spastic paraplegia type 58 (ORPHA:397946, frequent); spastic ataxia 2 (OMIM:611302, 5/6)
- GCH1: GTP cyclohydrolase I deficiency with hyperphenylalaninemia (OMIM:233910, 1/1)
- ATXN8OS: late-onset Parkinson disease (OMIM:168600); spinocerebellar ataxia type 8 (OMIM:608768)
- FGF13: Genetic epilepsy with febrile seizure plus (ORPHA:36387, very rare)
- MAPT: Progressive supranuclear palsy-predominant parkinsonism syndrome (ORPHA:240085, frequent); Classic progressive supranuclear palsy syndrome (ORPHA:240071, occasional); supranuclear palsy, progressive, 1 (OMIM:601104); 3 more
- GRIN2D: Non-specific early-onset epileptic encephalopathy (ORPHA:442835, occasional); developmental and epileptic encephalopathy, 46 (OMIM:617162, 1/2)
- SLC2A1: Epilepsy with myoclonic-atonic seizures (ORPHA:1942, occasional); Alternating hemiplegia of childhood (ORPHA:2131, occasional); childhood onset GLUT1 deficiency syndrome 2 (OMIM:612126)
- RRP12: Bilateral striopallidodentate calcinosis (ORPHA:1980, frequent)
- LSM11: Aicardi-Goutières syndrome (ORPHA:51, occasional)
- PPFIA3: PPFIA3-related neurodevelopmental disorder (OMIM:621122, 1/6)
- MICU1: proximal myopathy with extrapyramidal signs (OMIM:615673, 10/15)
- YEATS2: epilepsy, familial adult myoclonic, 4 (OMIM:615127, 13/13)
- NEB: Severe congenital nemaline myopathy (ORPHA:171430, occasional)
- SETX: spinocerebellar ataxia, autosomal recessive, with axonal neuropathy 2 (OMIM:606002, 57%)
- FRMPD4: intellectual developmental disorder, X-linked 104 (OMIM:300983, 2/4)
- DCTN1: Perry syndrome (ORPHA:178509, very frequent); Perry syndrome (OMIM:168605, 2/6)
- TCTN3: Isolated Joubert syndrome (ORPHA:475, occasional); Orofaciodigital syndrome type 6 (ORPHA:2754, occasional)
- XPR1: Bilateral striopallidodentate calcinosis (ORPHA:1980, frequent); basal ganglia calcification, idiopathic, 1 (OMIM:213600)
- PDGFB: Bilateral striopallidodentate calcinosis (ORPHA:1980, frequent); basal ganglia calcification, idiopathic, 1 (OMIM:213600)
- MYH14: MYH14-related peripheral neuropathy-myopathy-hoarseness-hearing loss syndrome (ORPHA:397744, occasional); peripheral neuropathy-myopathy-hoarseness-hearing loss syndrome (OMIM:614369, 3/15)
- GCDH: Glutaryl-CoA dehydrogenase deficiency (ORPHA:25, occasional)
- CDK19: Non-specific early-onset epileptic encephalopathy (ORPHA:442835, occasional)
- TNFSF11: Autosomal recessive malignant osteopetrosis (ORPHA:667, very frequent)
- SLC25A13: Citrullinemia type II (ORPHA:247585, frequent)
- HTT: Lopes-Maciel-Rodan syndrome (OMIM:617435, 1/1)
- ATG7: spinocerebellar ataxia, autosomal recessive 31 (OMIM:619422, 8/11)
- ARX (aristaless related homeobox): Early infantile developmental and epileptic encephalopathy (ORPHA:1934, occasional)
- ADH1C: late-onset Parkinson disease (OMIM:168600)
- NF1: Hereditary pheochromocytoma-paraganglioma (ORPHA:29072, occasional)
- GJA8: chromosome 1q21.1 deletion syndrome (OMIM:612474, 1/21)
- SNCA: Young-onset Parkinson disease (ORPHA:2828, frequent)
- PGK1: Glycogen storage disease due to phosphoglycerate kinase 1 deficiency (ORPHA:713, frequent)
- GBA1: late-onset Parkinson disease (OMIM:168600)
- LEMD3: 12q14 microdeletion syndrome (ORPHA:94063, frequent)
- ARMC9: Isolated Joubert syndrome (ORPHA:475, occasional)
- NDNF: Kallmann syndrome (ORPHA:478, occasional)
- KLHL40: Severe congenital nemaline myopathy (ORPHA:171430, occasional)
- TBP: late-onset Parkinson disease (OMIM:168600)
- SLC13A5: Non-specific early-onset epileptic encephalopathy (ORPHA:442835, occasional)
- DDOST: DDOST-CDG (ORPHA:300536, very frequent)
- COQ8A: Autosomal recessive ataxia due to ubiquinone deficiency (ORPHA:139485, occasional); autosomal recessive ataxia due to ubiquinone deficiency (OMIM:612016, occasional)
- B9D2: Isolated Joubert syndrome (ORPHA:475, occasional)
- NPHP1 (nephrocystin 1): Joubert syndrome with renal defect (ORPHA:220497, occasional)
- FZR1: Non-specific early-onset epileptic encephalopathy (ORPHA:442835, occasional)
- CP: Aceruloplasminemia (ORPHA:48818, occasional)
- SMC1A: Atypical Rett syndrome (ORPHA:3095, occasional)
- TTPA: Ataxia with vitamin E deficiency (ORPHA:96, occasional)
- PEX2: peroxisome biogenesis disorder 5B (OMIM:614867)
- SNCAIP: late-onset Parkinson disease (OMIM:168600)
- PMP22 (peripheral myelin protein 22): Charcot-Marie-Tooth disease type 1E (OMIM:118300, 1/1)
- PDHA1: pyruvate dehydrogenase E1-alpha deficiency (OMIM:312170, 2/2)
- CASK: Early infantile developmental and epileptic encephalopathy (ORPHA:1934, occasional)
- TUBB4A: leukodystrophy, hypomyelinating, 6 (OMIM:612438, 8/11)
- AARS1: Non-specific early-onset epileptic encephalopathy (ORPHA:442835, occasional)
- GABRD: Genetic epilepsy with febrile seizure plus (ORPHA:36387, very rare)
- TCTN1: Isolated Joubert syndrome (ORPHA:475, occasional)
- SDHC: Hereditary pheochromocytoma-paraganglioma (ORPHA:29072, occasional)
- ARL13B: Isolated Joubert syndrome (ORPHA:475, occasional)
- CACNA1S: Thyrotoxic periodic paralysis (ORPHA:79102, frequent)
- CST3: autosomal dominant adult-onset leukodystrophy without amyloid angiopathy (OMIM:621214, 1/1)
- SCYL1 (SCY1 like pseudokinase 1): acute infantile liver failure-cerebellar ataxia-peripheral sensory motor neuropathy syndrome (OMIM:616719, 3/3)
- PRRT2: Genetic epilepsy with febrile seizure plus (ORPHA:36387, very rare)
- CEP41: Joubert syndrome with ocular anomaly (ORPHA:220493, occasional); Isolated Joubert syndrome (ORPHA:475, occasional)
- PRKN: Young-onset Parkinson disease (ORPHA:2828, frequent); autosomal recessive juvenile Parkinson disease 2 (OMIM:600116, 12/13)
- STX1B: Genetic epilepsy with febrile seizure plus (ORPHA:36387, very rare)
- NTNG1: Atypical Rett syndrome (ORPHA:3095, occasional)
- FTL: neuroferritinopathy (OMIM:606159, 2/38)
- RPS6KC1: neurodevelopmental disorder with spasticity, thin corpus callosum, and decreased brain white matter (OMIM:621460, 4/4)
- SQSTM1: neurodegeneration with ataxia, dystonia, and gaze palsy, childhood-onset (OMIM:617145, 1/9)
- SLC25A46: neuropathy, hereditary motor and sensory, type 6B (OMIM:616505)
- TCIRG1: Autosomal recessive malignant osteopetrosis (ORPHA:667, very frequent)
- DALRD3: Non-specific early-onset epileptic encephalopathy (ORPHA:442835, occasional)
- SAMHD1: Aicardi-Goutières syndrome (ORPHA:51, occasional)
- GJA5: chromosome 1q21.1 deletion syndrome (OMIM:612474, 1/21)
- BUD23: Williams syndrome (ORPHA:904, very frequent)
- NEFL: Charcot-Marie-Tooth disease type 1F (OMIM:607734, 2/9)
- SLC5A7: neuronopathy, distal hereditary motor, type 7A (OMIM:158580, occasional)
- CSPP1: Isolated Joubert syndrome (ORPHA:475, occasional)
- DNAJC6: Young-onset Parkinson disease (ORPHA:2828, frequent)
- WDR11: Kallmann syndrome (ORPHA:478, occasional)
- SCN8A: Non-specific early-onset epileptic encephalopathy (ORPHA:442835, occasional)
- NOTCH2NLC: neuronal intranuclear inclusion disease (OMIM:603472, 12/57); oculopharyngodistal myopathy 3 (OMIM:619473, 1/6)
- BSCL2: severe neurodegenerative syndrome with lipodystrophy (OMIM:615924); Progressive encephalopathy-severe neurodegeneration-lipodystrophy syndrome (ORPHA:363400, frequent)
- GABRA5: Non-specific early-onset epileptic encephalopathy (ORPHA:442835, occasional)
- ADAMTS13: congenital thrombotic thrombocytopenic purpura (OMIM:274150)
- ACBD6: neurodevelopmental disorder with progressive movement abnormalities (OMIM:620785, 22/37)
- ELOVL1: ichthyotic keratoderma, spasticity, hypomyelination, and dysmorphic facial features (OMIM:618527, 1/2)
- NTNG2 (netrin G2): neurodevelopmental disorder with behavioral abnormalities, absent speech, and hypotonia (OMIM:618718, 2/16)
- UBE3A: Angelman syndrome due to maternal 15q11q13 deletion (ORPHA:98794, occasional)
- KATNIP: Isolated Joubert syndrome (ORPHA:475, occasional)
- MEN1: Insulinoma (ORPHA:97279, very frequent)
- TRAK1: Non-specific early-onset epileptic encephalopathy (ORPHA:442835, occasional)
- AASS: Saccharopinuria (ORPHA:3124, occasional); Hyperlysinemia (ORPHA:2203, occasional)
- AP3B2: Non-specific early-onset epileptic encephalopathy (ORPHA:442835, occasional)
- PIGP: Early infantile developmental and epileptic encephalopathy (ORPHA:1934, occasional)
- RAB3A: Spinocerebellar ataxia 52 (OMIM:621535, 3/8)
- PRPS1: X-linked Charcot-Marie-Tooth disease type 5 (ORPHA:99014, occasional)
- RRM2B: Kearns-Sayre syndrome (ORPHA:480, occasional); Autosomal dominant progressive external ophthalmoplegia (ORPHA:254892, occasional)
- MKS1: Joubert syndrome with ocular anomaly (ORPHA:220493, occasional); Isolated Joubert syndrome (ORPHA:475, occasional)
- DUSP6: Kallmann syndrome (ORPHA:478, occasional)
- RNASEH2A: Aicardi-Goutières syndrome (ORPHA:51, occasional)
- DMXL2: Early infantile developmental and epileptic encephalopathy (ORPHA:1934, occasional)
- NIPA1: hereditary spastic paraplegia 6 (OMIM:600363, occasional)
- FAM149B1: Orofaciodigital syndrome type 6 (ORPHA:2754, occasional)
- ELOVL5: Spinocerebellar ataxia type 38 (ORPHA:423296, very rare); spinocerebellar ataxia type 38 (OMIM:615957, 1/9)
- SFXN4: growth and developmental delay-hypotonia-vision impairment-lactic acidosis syndrome (OMIM:615578, 1/2)
- ADAR: Aicardi-Goutieres syndrome 6 (OMIM:615010); Aicardi-Goutières syndrome (ORPHA:51, occasional)
- ATP8B1: Intrahepatic cholestasis of pregnancy (ORPHA:69665, very rare)
- FKBP6: Williams syndrome (ORPHA:904, very frequent)
- DDC (dopa decarboxylase): Aromatic L-amino acid decarboxylase deficiency (ORPHA:35708, very rare)
- EEF1A2: Non-specific early-onset epileptic encephalopathy (ORPHA:442835, occasional)
- CA8: cerebellar ataxia, intellectual disability, and dysequilibrium syndrome 3 (OMIM:613227)
- SLC30A10: cirrhosis - dystonia - polycythemia - hypermanganesemia syndrome (OMIM:613280)
- SCO2: cardioencephalomyopathy, fatal infantile, due to cytochrome c oxidase deficiency 1 (OMIM:604377, 4/4)
- GGT1: Gamma-glutamyl transpeptidase deficiency (ORPHA:33573, occasional); gamma-glutamyl transpeptidase deficiency (OMIM:231950, very rare)
- CNTN2: epilepsy, familial adult myoclonic, 5 (OMIM:615400, 5/5)
- DHDDS: Non-specific early-onset epileptic encephalopathy (ORPHA:442835, occasional); developmental delay and seizures with or without movement abnormalities (OMIM:617836, 6/8)
- GPT2: Postnatal microcephaly-infantile hypotonia-spastic diplegia-dysarthria-intellectual disability syndrome (ORPHA:477673, occasional)
- NR4A2: late-onset Parkinson disease (OMIM:168600)
- MAX: Hereditary pheochromocytoma-paraganglioma (ORPHA:29072, occasional)
- CBY1 (chibby 1, beta catenin antagonist): Isolated Joubert syndrome (ORPHA:475, occasional)
- WARS2: parkinsonism-dystonia 3, childhood-onset (OMIM:619738, 1/1); WARS2-related combined oxidative phosphorylation defect (ORPHA:572798, occasional); neurodevelopmental disorder, mitochondrial, with abnormal movements and lactic acidosis, with or without seizures (OMIM:617710, 1/1)
- UGGT1: Congenital disorder of glycosylation, type IICC (OMIM:621381, 1/1)
- TMEM218: Isolated Joubert syndrome (ORPHA:475, occasional)
- MORC2: Autosomal dominant Charcot-Marie-Tooth disease type 2Z (ORPHA:466768, frequent)
- STUB1: spinocerebellar ataxia 48 (OMIM:618093, 2/8); autosomal recessive spinocerebellar ataxia 16 (OMIM:615768, occasional)
- CDH23: TSH-secreting pituitary adenoma (ORPHA:91347, frequent)
- CYFIP2: Non-specific early-onset epileptic encephalopathy (ORPHA:442835, occasional)
- ITPR1: spinocerebellar ataxia type 29 (OMIM:117360, 4/5); spinocerebellar ataxia type 15/16 (OMIM:606658, 1/5)
- TREX1: Aicardi-Goutières syndrome (ORPHA:51, occasional)
- TFG: Hereditary motor and sensory neuropathy, Okinawa type (ORPHA:90117, frequent)
- GJB1 (gap junction protein beta 1): X-linked Charcot-Marie-Tooth disease type 1 (ORPHA:101075, occasional); Charcot-Marie-Tooth disease X-linked dominant 1 (OMIM:302800)
- PIGN: multiple congenital anomalies-hypotonia-seizures syndrome 1 (OMIM:614080); Multiple congenital anomalies-hypotonia-seizures syndrome (ORPHA:280633, frequent)
- NFE2L2: immunodeficiency, developmental delay, and hypohomocysteinemia (OMIM:617744, 1/4)
- NECAP1: Non-specific early-onset epileptic encephalopathy (ORPHA:442835, occasional)
- TAF1: X-linked intellectual disability-global development delay-facial dysmorphism-sacral caudal remnant syndrome (ORPHA:480907, occasional); X-linked dystonia-parkinsonism (OMIM:314250); intellectual developmental disorder, X-linked, syndromic 33 (OMIM:300966, 1/9)
- UGT1A1: Crigler-Najjar syndrome type 1 (ORPHA:79234, occasional)
- TRAPPC11 (trafficking protein particle complex subunit 11): autosomal recessive limb-girdle muscular dystrophy type R18 (OMIM:615356)
- TMEM70: mitochondrial complex V (ATP synthase) deficiency, nuclear type 2 (OMIM:614052)
- SDHAF2: Hereditary pheochromocytoma-paraganglioma (ORPHA:29072, occasional)
- APTX: ataxia, early-onset, with oculomotor apraxia and hypoalbuminemia (OMIM:208920); coenzyme Q10 deficiency, primary, 1 (OMIM:607426, 1/1)
- LSM7: leukodystrophy and cerebellar atrophy (OMIM:621191, 1/1)
- SATB1: KOHLSCHUTTER-TONZ SYNDROME-LIKE (OMIM:619229, 2/25)
- CYB5R3: methemoglobinemia due to deficiency of methemoglobin reductase (OMIM:250800, 1/1)
- SUFU: Isolated Joubert syndrome (ORPHA:475, occasional)
- SCN9A: Genetic epilepsy with febrile seizure plus (ORPHA:36387, very rare)
- SCN1A: Non-specific early-onset epileptic encephalopathy (ORPHA:442835, occasional); Epilepsy with myoclonic-atonic seizures (ORPHA:1942, occasional); Genetic epilepsy with febrile seizure plus (ORPHA:36387, very rare)
- CACNA2D1 (calcium voltage-gated channel auxiliary subunit alpha2delta 1): Non-specific early-onset epileptic encephalopathy (ORPHA:442835, occasional)
- RNU7-1: Aicardi-Goutières syndrome (ORPHA:51, occasional)
- RPL10: intellectual developmental disorder, X-linked, syndromic 35 (OMIM:300998, 1/4)
- TNNT1: nemaline myopathy 5 (OMIM:605355, 6/6); Amish nemaline myopathy (ORPHA:98902, frequent)
- ASAH1: spinal muscular atrophy-progressive myoclonic epilepsy syndrome (OMIM:159950, 3/6); Spinal muscular atrophy-progressive myoclonic epilepsy syndrome (ORPHA:2590, frequent)
- CTLA4: Sézary syndrome (ORPHA:3162, occasional)
- SOX10: Kallmann syndrome (ORPHA:478, occasional); Peripheral demyelinating neuropathy-central dysmyelinating leukodystrophy-Waardenburg syndrome-Hirschsprung disease (ORPHA:163746, occasional)
- SLC1A3: Alternating hemiplegia of childhood (ORPHA:2131, occasional)
- ASNS (asparagine synthetase (glutamine-hydrolyzing)): congenital microcephaly - severe encephalopathy - progressive cerebral atrophy syndrome (OMIM:615574, 1/1)
- GPAA1: Neurodevelopmental delay-seizures-ophthalmic anomalies-osteopenia-cerebellar atrophy syndrome (ORPHA:529665, frequent); glycosylphosphatidylinositol biosynthesis defect 15 (OMIM:617810, 5/10)
- SCN1B: Early infantile developmental and epileptic encephalopathy (ORPHA:1934, occasional); Genetic epilepsy with febrile seizure plus (ORPHA:36387, very rare)
- HCN1: Non-specific early-onset epileptic encephalopathy (ORPHA:442835, occasional); Genetic epilepsy with febrile seizure plus (ORPHA:36387, very rare)
- CTH: Cystathioninuria (ORPHA:212, occasional)
- CUL4B: X-linked intellectual disability, Cabezas type (ORPHA:85293, frequent); intellectual developmental disorder, X-linked, syndromic, Cabezas type (OMIM:300354, 11/13)
- MDH2: Hereditary pheochromocytoma-paraganglioma (ORPHA:29072, occasional)
- FEZF1: Kallmann syndrome (ORPHA:478, occasional)
- MMAA: methylmalonic aciduria, cblA type (OMIM:251100)
- REPS1 (RALBP1 associated Eps domain containing 1): neurodegeneration with brain iron accumulation 7 (OMIM:617916, 1/2)
- TAT: Tyrosinemia type 2 (ORPHA:28378, occasional)
- ATXN8: spinocerebellar ataxia type 8 (OMIM:608768)
- UNC13A: neurodevelopmental disorder with speech delay, movement abnormalities, and seizures (OMIM:621456, 6/6)
- NAXE: NAD(P)HX epimerase deficiency (ORPHA:555407, frequent); encephalopathy, progressive, early-onset, with brain edema and/or leukoencephalopathy, 1 (OMIM:617186, 1/6)
- COA7: spinocerebellar ataxia, autosomal recessive, with axonal neuropathy 3 (OMIM:618387, 1/1)
- GALC: Late-infantile/juvenile Krabbe disease (ORPHA:206443, occasional)
- GTF2IRD1: Williams syndrome (ORPHA:904, very frequent)
- MT-TL2: Alternating hemiplegia of childhood (ORPHA:2131, occasional)
- SIK1: Early infantile developmental and epileptic encephalopathy (ORPHA:1934, occasional)
- CMPK2: Bilateral striopallidodentate calcinosis (ORPHA:1980, frequent)
- ADGRV1: Genetic epilepsy with febrile seizure plus (ORPHA:36387, very rare)
- ZNF142: neurodevelopmental disorder with impaired speech and hyperkinetic movements (OMIM:618425, 4/7)
- GRIN1: Early infantile developmental and epileptic encephalopathy (ORPHA:1934, occasional)
- KIF7: Orofaciodigital syndrome type 6 (ORPHA:2754, occasional)
- NR1H4: Intrahepatic cholestasis of pregnancy (ORPHA:69665, very rare)
- HPCA: Primary dystonia, DYT2 type (ORPHA:99657, frequent); torsion dystonia 2 (OMIM:224500)
- PARK7: Young-onset Parkinson disease (ORPHA:2828, frequent)
- KLHL41: Severe congenital nemaline myopathy (ORPHA:171430, occasional)
- RET: Hereditary pheochromocytoma-paraganglioma (ORPHA:29072, occasional); Sporadic pheochromocytoma/secreting paraganglioma (ORPHA:276621, occasional)
- UBAP2L (ubiquitin associated protein 2 like): neurodevelopmental disorder with impaired language, behavioral abnormalities, and dysmorphic facies (OMIM:620494, 2/2)
- UBR5: neurodevelopmental disorder with speech delay and behavioral abnormalities (OMIM:621372, 2/2)
- CACNA1G: spinocerebellar ataxia type 42 (OMIM:616795, occasional)
- MYL2: myopathy, myofibrillar, 12, infantile-onset, with cardiomyopathy (OMIM:619424, 12/12)
- KCNB1 (potassium voltage-gated channel subfamily B member 1): Non-specific early-onset epileptic encephalopathy (ORPHA:442835, occasional)
- SYNJ1: Young-onset Parkinson disease (ORPHA:2828, frequent); Non-specific early-onset epileptic encephalopathy (ORPHA:442835, occasional); early-onset Parkinson disease 20 (OMIM:615530, 1/2)
- MYO5A: Neuroectodermal melanolysosomal disease (ORPHA:33445, frequent)
- SLC32A1: Early infantile developmental and epileptic encephalopathy (ORPHA:1934, occasional); Genetic epilepsy with febrile seizure plus (ORPHA:36387, very rare)
- CD28: Sézary syndrome (ORPHA:3162, occasional)
- MARCHF6: familial adult myoclonic epilepsy 3 (OMIM:613608, 8/10)
- HTRA2 (HtrA serine peptidase 2): Young-onset Parkinson disease (ORPHA:2828, frequent); 3-methylglutaconic aciduria type 8 (OMIM:617248, 1/5); Parkinson's Disease 13 (OMIM:610297)
- SYNGAP1: Non-specific early-onset epileptic encephalopathy (ORPHA:442835, occasional); Epilepsy with myoclonic-atonic seizures (ORPHA:1942, occasional); SYNGAP1-related developmental and epileptic encephalopathy (ORPHA:544254, occasional)
- DNAJC30: Williams syndrome (ORPHA:904, very frequent)
- THOC2: X-linked intellectual disability-short stature-overweight syndrome (ORPHA:457240, frequent); intellectual developmental disorder, X-linked, syndromic, Kumar type (OMIM:300957, 10/38)
- ADCY5: Dyskinesia with Orofacial Involvement, Autosomal Recessive (OMIM:619647, 2/6); neurodevelopmental disorder with hyperkinetic movements and dyskinesia (OMIM:619651, 3/3)
- TMEM240: Spinocerebellar ataxia type 21 (ORPHA:98773, frequent)
- COQ2: multiple system atrophy (OMIM:146500); coenzyme Q10 deficiency, primary, 1 (OMIM:607426, 1/1)
- CHCHD10 (coiled-coil-helix-coiled-coil-helix domain containing 10): lower motor neuron syndrome with late-adult onset (OMIM:615048, occasional); Lower motor neuron syndrome with late-adult onset (ORPHA:276435, occasional)
- CACNA1E: Early infantile developmental and epileptic encephalopathy (ORPHA:1934, occasional)
- EMX2: Kallmann syndrome (ORPHA:478, occasional)
- TCTN2: Isolated Joubert syndrome (ORPHA:475, occasional)
- PDE6D: Isolated Joubert syndrome (ORPHA:475, occasional); Orofaciodigital syndrome type 6 (ORPHA:2754, occasional)
- APC2: Sotos syndrome (ORPHA:821, occasional)
- DLST: Hereditary pheochromocytoma-paraganglioma (ORPHA:29072, occasional)
- SNORD118 (small nucleolar RNA, C/D box 118): Leukoencephalopathy with calcifications and cysts (ORPHA:542310, occasional); leukoencephalopathy with calcifications and cysts (OMIM:614561)
- MECP2: Atypical Rett syndrome (ORPHA:3095, occasional); X-linked intellectual disability-psychosis-macroorchidism syndrome (ORPHA:3077, frequent); X-linked intellectual disability-psychosis-macroorchidism syndrome (OMIM:300055, 1/5)
- POLR3B: leukodystrophy, hypomyelinating, 8, with or without oligodontia and/or hypogonadotropic hypogonadism (OMIM:614381, 1/1); leukodystrophy, hypomyelinating, 7, with or without oligodontia and/or hypogonadotropic hypogonadism (OMIM:607694, 11/19)
- FGFR1: Kallmann syndrome (ORPHA:478, occasional)
- SLC39A14: hypermanganesemia with dystonia 2 (OMIM:617013, 1/9); Dystonia-parkinsonism-hypermanganesemia syndrome (ORPHA:521406, frequent)
- NEXMIF: Epilepsy with myoclonic-atonic seizures (ORPHA:1942, occasional)
- CC2D2A: Joubert syndrome with hepatic defect (ORPHA:1454, occasional)
- IFIH1: Aicardi-Goutières syndrome (ORPHA:51, occasional)
- NEU1: Sialidosis type 1 (ORPHA:812, frequent)
